GO Biological Process Annotations 2015
Organism: Homo sapiens
Source: Harmonizome

negative regulation of androgen biosynthetic process: WNT4
  Any process that stops, prevents, or reduces the frequency, rate or extent of androgen biosynthetic process. (Gene Ontology, GO_2000180)
pyruvate biosynthetic process: AGXT, HOGA1, PKLR, SDS, SRR
  The chemical reactions and pathways resulting in the formation of pyruvate, 2-oxopropanoate. (Gene Ontology, GO_0042866)
negative regulation of cholesterol storage: ABCA1, ABCG1, NR1H2, NR1H3, PPARA, PPARG
  Any process that decreases the rate or extent of cholesterol storage. Cholesterol storage is the accumulation and maintenance in cells or tissues of cholesterol, cholest-5-en-3 beta-ol, the principal sterol of vertebrates and the precursor of many steroids, including bile acids and steroid hormones. (Gene Ontology, GO_0010887)
regulation of potassium ion export: KCNH2, NPPA
  Any process that modulates the frequency, rate or extent of potassium ion export. (Gene Ontology, GO_1902302)
cytoplasmic sequestering of cftr protein: GOPC
  The selective interaction of Cystic Fibrosis Transmembrane conductance Regulator (CFTR) protein with specific molecules in the cytoplasm, thereby inhibiting its transport to the cell membrane. (Gene Ontology, GO_0043004)
negative regulation of asymmetric cell division: ASPM
  Any process that stops, prevents, or reduces the frequency, rate or extent of asymmetric cell division. (Gene Ontology, GO_0045769)
copper ion export: ATP7A, ATP7B
  The directed movement of copper ions out of a cell or organelle. (Gene Ontology, GO_0060003)
anterior semicircular canal development: GLI3
  The progession of the anterior semicircular canal from its initial formation to the mature structure. (Gene Ontology, GO_0060873)
lysobisphosphatidic acid metabolic process: ACP6
  The chemical reactions and pathways involving a lysobisphosphatidic acid. A lysobisphosphatidic acid is a lysophosphatidic acid having the unusual property of a phosphodiester moiety linked to positions sn-1 and sn1' of glycerol; and two additional fatty acids esterified to the glycerol head group. (Gene Ontology, GO_2001311)
glial cell fate specification: ASCL1, NKX2-2, OLIG2, PAX6, SOX6
  The process in which a cell becomes capable of differentiating autonomously into a glial cell in an environment that is neutral with respect to the developmental pathway. Upon specification, the cell fate can be reversed. (Gene Ontology, GO_0021780)
chylomicron remnant clearance: APOC1, APOC2, APOC3, APOE, LIPC, LMF1
  The process in which a chylomicron remnant is removed from the blood via receptor-mediated endocytosis into liver cells and its constituent parts degraded. (Gene Ontology, GO_0034382)
immunoglobulin secretion involved in immune response: POU2F2
  The regulated release of immunoglobulins from a B cell or plasma cell contributing to an immune response. (Gene Ontology, GO_0002380)
regulation of peripheral tolerance induction: FOXP3
  Any process that modulates the frequency, rate, or extent of peripheral tolerance induction. (Gene Ontology, GO_0002658)
rrna import into mitochondrion: MRPL18, PNPT1, TST
  The directed movement of rRNA, ribosomal ribonucleic acid, from the cytoplasm into a mitochondrion. (Gene Ontology, GO_0035928)
negative regulation of lipoprotein metabolic process: APOD, APOM, HHATL, ITGAV, ITGB3, PON1
  Any process that stops, prevents, or reduces the frequency, rate or extent of the chemical reactions and pathways involving lipoproteins, any conjugated, water-soluble protein in which the nonprotein group consists of a lipid or lipids. (Gene Ontology, GO_0050748)
regulation of hemoglobin biosynthetic process: EIF2AK1, FECH, KLF4, LDB1
  Any process that modulates the frequency, rate or extent of the chemical reactions and pathways resulting in the formation of hemoglobin, an oxygen carrying, conjugated protein containing four heme groups and globin. (Gene Ontology, GO_0046984)
lead ion transport: SLC11A2
  The directed movement of lead (Pb) ions into, out of or within a cell, or between cells, by means of some agent such as a transporter or pore. (Gene Ontology, GO_0015692)
histone h3-s10 phosphorylation: CCNB1, RPS6KA4, RPS6KA5, VRK1
  The modification of histone H3 by the addition of an phosphate group to a serine residue at position 10 of the histone. (Gene Ontology, GO_0043987)
negative regulation of lipoprotein oxidation: APOD, APOM, PON1
  Any process that stops, prevents, or reduces the frequency, rate or extent of lipoprotein oxidation. (Gene Ontology, GO_0034443)
chloride ion homeostasis: ABCC2, CA12, CACNA1A, CKB, FASLG, TBXAS1
  Any process involved in the maintenance of an internal steady state of chloride ions within an organism or cell. (Gene Ontology, GO_0055064)
arginine transmembrane transport: SLC66A1, SLC7A1, SLC7A2, SLC7A3
negative regulation of myoblast proliferation: MSTN
  Any process that stops, prevents or reduces the frequency, rate or extent of myoblast proliferation. (Gene Ontology, GO_2000818)
negative regulation of protein sumoylation: CAPN3, CTNNB1, HMG20B, PARK7
  Any process that stops, prevents, or reduces the frequency, rate or extent of the addition of SUMO groups to a protein. (Gene Ontology, GO_0033234)
positive regulation of centriole replication: PLK4, VPS4B
  Any process that activates or increases the frequency, rate or extent of centriole replication. (Gene Ontology, GO_0046601)
negative regulation of fas signaling pathway: TMBIM1
  Any process that stops, prevents or reduces the frequency, rate or extent of Fas signaling pathway. (Gene Ontology, GO_1902045)
circadian temperature homeostasis: NR1D1, TNFRSF11A
  Any homeostatic process in which an organism modulates its internal body temperature at different values with a regularity of approximately 24 hours. (Gene Ontology, GO_0060086)
positive regulation of aldosterone biosynthetic process: BMP6, WNT4
  Any process that activates or increases the frequency, rate or extent of the chemical reactions and pathways resulting in the formation of aldosterone. (Gene Ontology, GO_0032349)
threonine transport: SLC1A4
  The directed movement of threonine, (2R*,3S*)-2-amino-3-hydroxybutanoic acid, into, out of or within a cell, or between cells, by means of some agent such as a transporter or pore. (Gene Ontology, GO_0015826)
negative regulation of mitochondrial translation: MALSU1
  Any process that stops, prevents, or reduces the frequency, rate or extent of the chemical reactions and pathways resulting in the formation of proteins by the translation of mRNA in a mitochondrion. (Gene Ontology, GO_0070130)
sterol transmembrane transport: APOA1, LDLR, SCARB1
  The directed movement of a sterol across a membrane into, out of or within a cell, or between cells, by means of some agent such as a transporter or pore. Sterols are steroids with one or more hydroxyl groups and a hydrocarbon side-chain in the molecule. (Gene Ontology, GO_0035382)
